# mitochondrial complex IV deficiency, nuclear type 16

Organism: Homo sapiens
Source: GenCC gene-disease validity submissions

Genes (1):
- COX4I1 (cytochrome c oxidase subunit 4I1): limited (autosomal recessive, Ambry Genetics)

Identifier: MONDO:0033651
